Organism: Sus scrofa
Source: Gene Ontology annotations
Aspect: molecular function
Evidence codes: IBA biological aspect of ancestor; IEA electronic annotation

Genes annotated directly (1):
- ADM: enables, IBA; IEA

GO term: adrenomedullin receptor binding
Binding to an adrenomedullin receptor.
Identifier: GO:0031700
Parent terms: is a G protein-coupled receptor binding
